Disease: Pulmonary arterial hypertension associated with connective tissue disease
Species: Homo sapiens
Database: Orphanet rare diseases and associated genes
Description: A form of pulmonary arterial hypertension (PAH) characterized by an elevated pulmonary arterial resistance leading to right heart failure observed as a complication of a connective tissue disease.
Identifier: ORPHA:275798
Parent terms: is a Pulmonary arterial hypertension associated with another disease

Associated genes (1):
- HLA-B (major histocompatibility complex, class I, B): major susceptibility factor, (not yet assessed)
